Gene set: resolvin D2
Species: Homo sapiens
Database: Harmonizome dataset CTD Gene-Chemical Interactions
Description: A very long-chain fatty acid that has formula C22H32O5. (Chemical Entities of Biological Interest Ontology, CHEBI_81565)
Link: http://ctdbase.org/detail.go?type=chem&acc=C545423
Set type: chemical
Association: gene-chemical associations by manual literature curation
Measurement: association by literature curation

Genes (9):
- CXCL2 (C-X-C motif chemokine ligand 2)
- TNF (tumor necrosis factor)
- CXCL1 (C-X-C motif chemokine ligand 1)
- RELA (RELA proto-oncogene, NF-kB subunit)
- IL6 (interleukin 6)
- IFNG (interferon gamma)
- IL1B (interleukin 1 beta)
- MPO (myeloperoxidase)
- CCL2 (C-C motif chemokine ligand 2)
